Organism: Mus musculus
Source: Gene Ontology annotations
Aspect: biological process
Evidence codes: IMP mutant phenotype

Genes annotated directly (1):
- Pten (phosphatase and tensin homolog): involved in, IMP PMID:16675393; IMP PMID:18082964; IMP (occurs in cerebellar cortex; occurs in cerebellum; occurs in corpus callosum) PMID:18082964

GO term: negative regulation of synaptic vesicle clustering
Any process that stops, prevents or reduces the frequency, rate or extent of synaptic vesicle clustering.
Identifier: GO:2000808
Parent terms: is a negative regulation of transport; is a regulation of synaptic vesicle clustering
Regulates: negatively regulates synaptic vesicle clustering
